Disease: telangiectasis
Species: Xenopus tropicalis
Database: Alliance of Genome Resources disease annotations
Description: Permanent dilation of preexisting blood vessels (CAPILLARIES; ARTERIOLES; VENULES) creating small focal red lesions, most commonly in the skin or mucous membranes. It is characterized by the prominence of skin blood vessels, such as vascular spiders.
Identifier: DOID:1272
Synonyms: spider vein; spider veins; Telangiectases; telangiectasia; telangiectasias
Parent terms: is a peripheral vascular disease
Child terms with annotated genes: CREST syndrome (2); hypotrichosis-lymphedema-telangiectasia syndrome (1); hereditary hemorrhagic telangiectasia (7); ataxia telangiectasia (20); retinal telangiectasia (4)
Evidence codes: IEA electronic annotation

Associated genes (5):
- fermt1 (FERM domain containing kindlin 1): implicated via orthology, IEA based on FERMT1 (Hsa)
- LOC101734425 (CST complex subunit STN1-like): implicated via orthology, IEA based on stn1 (Dre)
- nos3 (nitric oxide synthase 3): implicated via orthology, IEA based on NOS3 (Hsa)
- pik3ca (phosphatidylinositol-4,5-bisphosphate 3-kinase catalytic subunit alpha): implicated via orthology, IEA based on PIK3CA (Hsa)
- stn1 (STN1, CST complex subunit): implicated via orthology, IEA based on stn1 (Dre)

Further genes annotated to more specific terms (34):
tp73 hspa1b hsp70 smad4 il6 pik3r5 fbn1 eng hdac4 bax cenpc pnkp tnf bmp10 hspa1l hspa1a hspa2 tp63 ifng kdr gdf2 tp53 crb1 sox18 vegfa
tgfb1 atr mre11 pcna acvrl1 atm vegfb hspa8 bak1
